negative regulation of protein localization to mitochondrion
Homo sapiens, Gene Ontology annotations

Any process that stops, prevents or reduces the frequency, rate or extent of protein localization to mitochondrion.

Identifier: GO:1903748
Parent terms: is a regulation of protein localization to mitochondrion; is a negative regulation of protein localization
Regulates: negatively regulates protein localization to mitochondrion
Aspect: biological process
Evidence codes: HMP high-throughput mutant phenotype; IC inferred by curator; IDA direct assay; IEA electronic annotation; IMP mutant phenotype; ISS sequence or structural similarity

Genes annotated directly (9):
- BAG3 (BAG cochaperone 3): involved in, IEA
- BAG4 (BAG cochaperone 4): involved in, IMP (has input PRKN) PMID:24270810
- C11orf65 (chromosome 11 open reading frame 65): involved in, ISS
- DNAJA1 (DnaJ heat shock protein family (Hsp40) member A1): involved in, IDA (part of negative regulation of nitrosative stress-induced intrinsic apoptotic signaling pathway; has input BAX) PMID:14752510
- LMAN1 (lectin, mannose binding 1): involved in, HMP PMID:24270810
- LRRK2 (leucine rich repeat kinase 2): involved in, IC PMID:21370995; IDA (has input UniProtKB:P12532) PMID:21370995
- MAPT (microtubule associated protein tau): involved in, IMP (negatively regulates mitochondrial fission; has input DNM1L) PMID:22920254
- SIAH3 (siah E3 ubiquitin protein ligase family member 3): involved in, IDA (has input PRKN) PMID:24270810
- SIRT4 (sirtuin 4): involved in, IEA
